mammary gland bud morphogenesis
Rattus norvegicus, Gene Ontology annotations

The process in which anatomical structures of the mammary gland buds are generated and organized. Mammary gland buds form by an outpocketing of the mammary placodes and grow to invade the mammary fat, when they form the mammary cord.

Identifier: GO:0060648
Parent terms: is a morphogenesis of an epithelial bud; part of mammary gland duct morphogenesis
Child terms with annotated genes: mammary gland bud formation (2); mammary gland bud elongation (1)
Aspect: biological process
Evidence codes: ISO sequence orthology

Genes annotated directly (1):
- Sostdc1 (sclerostin domain containing 1): acts upstream of or within, ISO

Further genes annotated to more specific terms (3):
- Fgfr2 (fibroblast growth factor receptor 2)
- Pthlh (parathyroid hormone-like hormone)
- Fgf10 (fibroblast growth factor 10)
